GO term: N-acylneuraminate-9-phosphate synthase activity
Species: Drosophila melanogaster
Database: Gene Ontology annotations
Description: Catalysis of the reaction: H2O + phosphoenolpyruvate + N-acyl-D-mannosamine 6-phosphate = phosphate + N-acylneuraminate 9-phosphate.
Identifier: GO:0047444
Synonyms: N-acetylneuraminic acid phosphate synthase activity
Parent terms: is a transferase activity, transferring alkyl or aryl (other than methyl) groups
Aspect: molecular function
Evidence codes: IBA biological aspect of ancestor; IDA direct assay; IEA electronic annotation

Genes annotated directly (1):
- NANS (N-acetylneuraminic acid synthase): enables, IDA PMID:11886840; IEA; IBA
